Organism: Homo sapiens
Source: Harmonizome dataset PANTHER Pathways
Set type: pathway
Association: protein-pathway associations from curated pathways
Measurement: association by literature curation

Genes (30):
- CRH (corticotropin releasing hormone)
- CRHR1 (corticotropin releasing hormone receptor 1)
- CRHR2 (corticotropin releasing hormone receptor 2)
- GNA11 (G protein subunit alpha 11)
- GNA14 (G protein subunit alpha 14)
- GNAL (G protein subunit alpha L)
- GNAQ (G protein subunit alpha q)
- GNB1 (G protein subunit beta 1)
- GNB2 (G protein subunit beta 2)
- GNB3 (G protein subunit beta 3)
- GNB4 (G protein subunit beta 4)
- GNB5 (G protein subunit beta 5)
- GNG10 (G protein subunit gamma 10)
- GNG12 (G protein subunit gamma 12)
- GNG2 (G protein subunit gamma 2)
- GNG3 (G protein subunit gamma 3)
- GNG4 (G protein subunit gamma 4)
- GNG5 (G protein subunit gamma 5)
- GNG7 (G protein subunit gamma 7)
- GNG8 (G protein subunit gamma 8)
- GNGT2 (G protein subunit gamma transducin 2)
- POMC (proopiomelanocortin)
- SNAP23 (synaptosome associated protein 23)
- SNAP25 (synaptosome associated protein 25)
- SNAP29 (synaptosome associated protein 29)
- STX3 (syntaxin 3)
- VAMP1 (vesicle associated membrane protein 1)
- VAMP2 (vesicle associated membrane protein 2)
- VAMP3 (vesicle associated membrane protein 3)
- VAMP8 (vesicle associated membrane protein 8)

Gene set: Cortocotropin releasing factor receptor signaling pathway
Link: http://www.pantherdb.org/pathway/pathDetail.do?clsAccession=P04380
